Organism: Homo sapiens
Source: MSigDB 2026.2.Hs, GO biological process

Members (10):
- CD4 (CD4 molecule)
- IL15 (interleukin 15)
- IL15RA (interleukin 15 receptor subunit alpha)
- IL2RB (interleukin 2 receptor subunit beta)
- IL2RG (interleukin 2 receptor subunit gamma)
- JAK1 (Janus kinase 1)
- JAK3 (Janus kinase 3)
- PLCB1 (phospholipase C beta 1)
- STAT3 (signal transducer and activator of transcription 3)
- STAT5A (signal transducer and activator of transcription 5A)

Gene list: GOBP_INTERLEUKIN_15_MEDIATED_SIGNALING_PATHWAY
interleukin-15-mediated signaling pathway
Exact source: GO:0035723
